positive regulation of protein localization to endosome
Mus musculus, Gene Ontology annotations

Any process that activates or increases the frequency, rate or extent of protein localization to endosome.

Identifier: GO:1905668
Synonyms: positive regulation of protein localisation in endosome; positive regulation of protein localization in endosome; up regulation of protein localisation in endosome; up regulation of protein localization in endosome; up regulation of protein localization to endosome; up-regulation of protein localisation in endosome
Parent terms: is a positive regulation of protein localization; is a regulation of protein localization to endosome
Regulates: positively regulates protein localization to endosome
Child terms with annotated genes: positive regulation of protein localization to early endosome (11)
Aspect: biological process
Evidence codes: IBA biological aspect of ancestor; IEA electronic annotation; IMP mutant phenotype; ISO sequence orthology

Genes annotated directly (4):
- Zdhhc1 (zinc finger, DHHC domain containing 1): involved in, IMP PMID:23687301
- Abhd17a (abhydrolase domain containing 17A): involved in, IBA; ISO; IEA
- Abhd17b (abhydrolase domain containing 17B): involved in, IMP (happens during axonogenesis; has input UniProtKB:Q63560) PMID:28521134; IBA
- Abhd17c (abhydrolase domain containing 17C): involved in, IMP (happens during axonogenesis; has input UniProtKB:Q63560) PMID:28521134; IBA

Further genes annotated to more specific terms (11):
Dtx3l Egf Egfr Ezr Mgat3 Msn Nf2 Rdx Rock2 Sorl1 Vegfa
